Organism: Caenorhabditis elegans
Source: WormEnrichr library GO Cellular Component GeneRIF Predicted zscore
Set type: genes predicted for the term from their co-expression with genes already linked to it

Genes (200):
aat-5 abts-3 acy-2 aex-3 amt-3 arcp-1 arrd-17 B0198.3 bam-2 bug-1 C03H5.6 C26D10.6 C29H12.6 cab-1 cah-6 cal-4 camt-1 ccb-1 cdka-1 cest-19 cfi-1 cha-1 ckr-2 clh-2 clip-1
cmk-1 cpna-5 ctbp-1 daf-5 dgk-1 dgk-3 dgk-5 DH11.5 dmsr-1 dmsr-8 dop-2 dop-5 dyc-1 dyn-1 eat-4 egl-10 egl-19 egl-2 egl-21 egl-8 F10E7.9 F19C6.3 F20D6.8 F21D12.3 F28C1.3
F28E10.1 F32B5.7 F54C9.7 F54E4.3 F54G2.1 fmil-1 frm-3 frm-8 gar-1 gar-2 gbb-1 gbb-2 glb-25 glc-3 gpa-7 gpcp-1 grk-2 H01G02.3 H10E21.5 hda-4 hif-1 hlh-30 ida-1 ilcr-1 inx-1
jip-1 jnk-1 jph-1 K05F1.6 K09F5.6 kcc-2 kcnl-1 kin-1 kin-2 klc-2 klp-4 kvs-3 lev-10 lgc-39 lgc-46 lgc-56 lin-14 lin-59 M02E1.1 M03C11.1 madd-4 mapk-15 marc-5 max-1 mfsd-6
mgl-2 mgl-3 mig-39 miz-1 mpz-1 nca-2 ncx-4 ndrr-2 nep-11 nep-21 nep-26 nhr-1 nhr-40 nhr-6 nlp-14 nlp-8 npr-2 npr-3 nrsn-1 nrx-1 nssp-70 olrn-1 pde-1 pde-3 pde-4
pdfr-1 pef-1 pghm-1 pitp-1 pkc-1 plc-1 pll-1 plx-2 prhg-1 ptl-1 ptp-3 qui-1 rab-3 rbf-1 rgs-6 rhgf-1 rimb-1 rpy-1 sad-1 seb-3 sipa-1 slo-1 sma-9 snt-3 snt-4
sol-1 sul-2 syd-1 T12A7.2 T28D6.4 T28D6.5 tag-180 tax-6 tba-5 tbc-16 tbc-8 tom-1 tpa-1 trk-1 trp-2 twk-2 tyra-3 ubc-17 unc-1 unc-10 unc-103 unc-104 unc-13 unc-14 unc-16
unc-18 unc-2 unc-36 unc-41 unc-43 unc-53 unc-64 unc-7 unc-73 unc-77 unc-79 unc-80 unc-9 VM106R.1 W05H12.1 Y43F8C.3 Y47A7.2 Y54G2A.26 Y64G10A.7 zag-1 ZC581.9 zfh-2 zfp-1 ZK265.7 ZK287.1

Set: early endosome membrane (GO:0031901)
